# fumarate hydratase activity

Organism: Candida parapsilosis CDC317
Source: Gene Ontology annotations
Aspect: molecular function
Evidence codes: IEA electronic annotation

Catalysis of the reaction: (S)-malate = fumarate + H2O.

Genes annotated directly (1):
- FUM12 (Fum12p): enables, IEA

Identifier: GO:0004333
Parent terms: is a hydro-lyase activity
